microRNA set: negative regulation of cystathionine beta-synthase activity (GO:1904042)
Species: Mus musculus
Database: miEAA, GO Annotations indirect mature

microRNAs (4):
mmu-miR-290a-5p, mmu-miR-292a-5p, mmu-miR-3087-3p, mmu-miR-3470b
